Organism: Homo sapiens
Source: miEAA, miRWalk Organs mature

microRNAs (10):
hsa-miR-132-3p hsa-miR-141-3p hsa-miR-196a-5p hsa-miR-200a-3p hsa-miR-200b-3p hsa-miR-200c-3p hsa-miR-21-5p hsa-miR-26a-5p hsa-miR-429 hsa-miR-519d-3p

microRNA set: Adipose Tissue
